USP4 (Homo sapiens): relations recorded in MSigDB transcription factor motif sets

USP4 has its expression controlled by AHR; EGR2; EGR3; HIF1A; PITX2.